# peroxisome biogenesis disorder 5A (Zellweger)

Organism: Homo sapiens
Source: GenCC gene-disease validity submissions

Genes (1):
- PEX2 (peroxisomal biogenesis factor 2): definitive (autosomal recessive, Myriad Women's Health); definitive (autosomal recessive, G2P) PMID:10528859 PMID:14630978

Identifier: MONDO:0013932
